Disease: auroneurodental syndrome
Species: Homo sapiens
Database: GenCC gene-disease validity submissions
Identifier: MONDO:0970998

Genes (1):
- NAA80 (N-alpha-acetyltransferase 80, NatH catalytic subunit): limited (autosomal recessive, PanelApp Australia) PMID:34805998
